Vps55/Vps68 complex
Schizosaccharomyces pombe, Gene Ontology annotations

A membrane-associated protein complex that is required for a late stage of endosomal transport. In budding yeast, this complex consists of Vps55p and Vps68p proteins.

Identifier: GO:0034424
Parent terms: is a membrane protein complex; part of endosome membrane
Aspect: cellular component
Evidence codes: IBA biological aspect of ancestor

Genes annotated directly (2):
- vps55 (protein Vps55): part of, IBA
- vps68 (sorting protein Vps68): part of, IBA
